# SNU16

Organism: Homo sapiens
Source: Harmonizome dataset CCLE Cell Line Gene Expression Profiles
Set type: cell line
Association: gene-cell line associations by differential expression of gene across cell lines
Measurement: gene expression by microarray

High expression (290):
SLC1A2, DYNLRB2, WDR11, FGFR2, EXOC3L1, ITLN1, FCGBP, CAPN9, PDHX, DHRS4-AS1, MAPKAPK5-AS1, SLC28A2, CHST5, CD44, LRATD2, NOB1, IP6K2, MUC2, FMO9P, C3orf85, FABP2, MTIF2, VWA5B1, TMEM231, MEP1B,
B3GNT6, TMEM52, SLC35D3, HAAO, COLCA1, HPDL, REG4, ST6GALNAC1, MEP1A, AGR3, ELMO3, CCDC190, ZMYND12, POU2AF2, GALNT8, BTNL3, ATP9B, SSU72, PAPOLB, GATM, CMTM4, ATOH1, TSLIG3C, ZDHHC1, PRXL2B,
PLA2G3, KBTBD12, SACK1E, MRPS33, HSD11B2, TMEM54, SMAGP, TYMSOS, LOC100505938, BCO1, ST7-AS1, LGALS4, TMEM97, ANXA13, TTC22, NOSTRIN, STK31, FMO5, MRPS35, FHAD1, ALKBH2, TIMM9, LINC00543, TRAF6, ACSS2,
CYP2C18, ZNF503-AS1, RCC1, LRRC31, PRR19, LOC100505666, AGMAT, NEUROG3, PCK2, LTK, RAP1GAP, RPL22, ARHGEF10L, IL36R, POU5F1P3, FFAR4, YAE1, OR2H2, POLR3B, PLA2G10, GGCT, VIL1, COMMD9, PAX4, PRR5L,
FCSK, TTC39B, AKR1C4, ORC2, SLC17A4, ERN2, CYP2J2, NPIPB15, DNPEP, MYO19, CDH17, CAPN5, ENTPD2, PPIL6, PRSS30P, LRFN4, MVD, COMTD1, TFAP2E, ISX, GPD1L, BTNL8, IFTAP, MPST, CYP2B6,
TLN2, WWP2, BZW2, SAMD13, ENTPD5, C9orf152, LRRC66, POF1B, PIGH, FOXD2, ANG, TMCO4, MAOA, MARVELD3, LOC100506125, TRIM54, DGAT2, PIWIL1, APOBEC1, MUC17, HHLA2, MAP3K5, IL22RA1, RDH16, GUCY2C,
RABGGTA, AGR2, PRSS16, PRORSD1P, IYD, RAB25, SPIRE2, ORM2, HEPACAM2, RNASE4, CLDND2, DDX28, KRTCAP3, TRIM10, LOC284632, BEND3, IDH1, PCSK9, ABCB7, RFX6, OR5K1, CA9, RPP25, MVK, NPC1L1,
PHAF1, BCL2L10, E2F4, TECRL, NHEJ1, RALA, DMXL2, MACROD1, TCEA3, CDC42EP5, IVD, FOXH1, CAPN8, YDJC, LDHD, VSIG10, TPGS1, PEX7, PLA2G2F, NIP7, REC8, COX7A2L, DEGS2, RBP4, DFFB,
MMP15, NAE1, CARM1, TC2N, ANO7, SNORC, HIRA, FBXO6, SPATA33, DVL1, LRPPRC, ANKRD40CL, UBXN10, THRA, RNF126, LIPE, TMEM176A, SLC25A5, RDH12, HNF4A, HEPH, WDR59, SPAM1, ZG16B, NHLH2,
MTTP, ORM1, TTLL12, CALML4, KIF26A, RNF186, KDM7A, FAM187B, LZIC, KCNJ3, PHGR1, GIPC2, DNPH1, CDX1, TFR2, FZD5, MNX1, CBLC, RNASE1, CCNB1IP1, KCNQ4, ZNF593, ITPK1, CYP2C9, PUS7,
ADRB1, MAPK3, ABHD14B, ECHDC3, FA2H, HYAL1, PLEKHH1, ARL9, ZNF497, INTS11, ATP4A, ZC3H8, ABCC13, MUC5B, IHH, DENND11, TRIM7, CEACAM5, SI, UTP4, STX10, GTF2IRD1, SLC25A6, CILK1, TRAV40,
GNA14, GFPT1, SULT1B1, OXA1L, TNMD, PLA2G4F, SMIM26, INPP5J, SGK2, EPHB4, ACOT4, KLHL31, EIF5, CES3, FAM185A

Low expression (206):
FGFR1OP2 SEPTIN4 OR2C3 TNFSF4 SH2D1B RELN ACYP2 CDK17 LRRC23 ODF1 ASAP1 YPEL5 SNTN FILIP1 MFAP3 DERL2 GABARAPL3 FAM169BP SRPK2 SEC62 S100B LOC100506354 TTYH1 IFI6 DZIP3
FAABTP RAB9B ZNF79 KAT2B LOC285889 HOOK3 HSPA5 TSPAN4 LRPAP1 KRT31 BTG4 LOC100505841 EGFEM1P ZNF660 MAEL FPR1 NEDD4 C5AR1 CHRM2 NATD1 BICD2 SSX5 PSMD2 ZNF143 THBS4
SENP5 MOB1B ACHE SLU7 DNAJC18 SPATA1 PAIP2 COL24A1 LEMD3 LINC02878 ERGIC2 SLC27A6 IGHV2-5 IKBIP SDCCAG8 SLCO6A1 B3GLCT CNOT2 MYH15 SPECC1 BRD8 PHAX FAM13B FER BEX3
ARG1 WWC3 ZBTB4 KRAS TOR1AIP2 FLG LOC100505774 TCEAL1 MSN ST6GALNAC3 RECQL MTCL2 PJA2 LOC100130691 TCEAL3 GCM1 LOC541472 ZKSCAN3 MON2 PCP4L1 HSF5 SPATA31G1 RAB9BP1 LINC01547 ATP10D
TNRC6A PRKAR1A KLHL5 GPM6A PPBPP2 ATP6V1H TGFB1 ZNF547 C1QTNF7 CETN3 PRTN3 CERS3 C1QTNF9 CRISP1 LOC283070 TLR8 SLC22A1 CFAP47 WFDC1 RDX FAM234B PIK3CA GBP6 AEBP2 WDR26
RNF217 CHIC1 MRPL51 ATP2B4 SEC14L1 ZC3H7A MUC7 TWSG1 ZDHHC17 MIEF2 PHF1 NDEL1 FFAR1 KCTD16 IL12B ZNF778 TBC1D1 PPP1R12A HACD1 PDE1C SLC22A2 ING4 SMU1 KIF20A DMRTC2
CFAP20DC ZMAT1 TRIM23 CCDC88A PIP4P2 ALDH1A2 ZBTB20 GOLT1B PIK3R4 SGK1 ZBTB10 RC3H2 PCOLCE CST4 IFI44L IGLV9-49 OSTCP1 LGI1 KATNAL1 RNF4 SENP3 MED21 BBS12 SLITRK3 DGCR5
SNED1 ZNF461 RUFY2 TP53TG1 H1-8 CMA1 QKI MGARP EN2 EDARADD MED7 AFF4 FNBP1 KCNJ1 SPACDR ANO4 TIGD6 FOCAD LOC100129361 NKIRAS1 PLEKHG1 NUTM1 HIP1 OGFRL1 NCKAP5L
RNF2 CROT IGSF11 ATXN3L COPB2 TUBB6
